CID domain
Homo sapiens, Harmonizome dataset InterPro Predicted Protein Domain Annotations

Link: https://www.ebi.ac.uk/interpro/entry/IPR006569
Set type: protein domain
Association: protein-protein domain associations by sequence similarity to domain signatures
Measurement: association by computational motif search

Genes (8):
- PCF11 (PCF11 cleavage and polyadenylation factor subunit)
- CHERP (calcium homeostasis endoplasmic reticulum protein)
- RPRD1A (regulation of nuclear pre-mRNA domain containing 1A)
- U2SURP (U2 snRNP associated SURP domain containing)
- SCAF4 (SR-related CTD associated factor 4)
- RPRD2 (regulation of nuclear pre-mRNA domain containing 2)
- SCAF8 (SR-related CTD associated factor 8)
- RPRD1B (regulation of nuclear pre-mRNA domain containing 1B)
